MYRF (myelin regulatory factor)
Homo sapiens, ChEA3 tissue library, other lower GI

Content: genes co-expressed with the factor in samples of this tissue

Co-expressed genes (300):
SIPA1L3, SEMA4G, VIPR1, SLC39A5, EXOC3, ACSS1, NOL4L, SLC22A23, CDHR5, PLEKHA6, PLEKHG6, RFLNA, LRP5, TMEM164, CDX2, AMN, HNF4A, MYH14, NCK2, KCNK5, TMT1B, GATA5, ERBB2, TNFRSF14, SLC9A3,
ISX, EXOC3L4, IL22RA1, LMTK1, GATA6, HNF1A, NHERF1, SLC6A7, USH1C, PTPRF, MYO7B, CGN, PRDM16, NHSL3, SRC, FGFR3, PLCB3, PRAG1, AKAP1, MFN2, DOK4, CDK18, PLEKHA7, ST14, CAMK2G,
ABR, AC009014.3, IL17RE, MMP15, CAMSAP3, BAHCC1, SYNPO, AC007325.2, NHSL1, MAPK13, DHRS11, DDC, MGAT4B, PIK3C2B, USH1G, B3GNT3, VILL, ESPN, EFNA2, CYP2S1, ACVR1B, GLYCTK, NPNT, MYO18A, PITX2,
SLC45A3, INAVA, CCDC85C, PTK2B, SEPHS2, FGFR4, SUSD6, GRIK4, ANPEP, MISP, EPHX2, LASP1, CRACD, MTMR11, ADGRB2, MST1, POFUT1, NEURL1, ZFPM1, CEBPA, RP5-1022E24.6, CELP, TRIM14, CHP2, MNX1,
ANO9, VIL1, MINK1, DTX4, MYO1D, SLC6A19, MUC3A, REEP6, SCAMP5, AGAP1, OGDH, REPIN1, DGAT1, PKLR, RXRA, NEO1, EPPK1, EPS8L3, TMEM150B, NPC1L1, BRPF3, SACK1G, CDHR2, ITPR3, ACO2,
CDX1, UNC5CL, XPNPEP2, HECTD3, GSTM3P1, PCK2, CERK, FOXP4, NR1I2, PLAGL2, TPRG1L, LMTK2, ELF4, SLC6A20, GRAMD4, TJP2, GNA11, CERS2, NECTIN1, CMIP, C2orf72, FOXA3, MOGAT2, SCARB1, LMX1A,
ARHGAP27, AOC1, CEP170B, SFXN3, RALGPS1, MYORG, GUCY2C, RIPK4, CORO2A, CAMK2N1, KBTBD11, PRXL2B, ZNF219, AFG3L2, CRYBA2, FURIN, HMX3, SLC7A7, IFNLR1, ACOX2, GPR142, MPRIP, HKDC1, GPD1, ALDH18A1,
IGSF3, CARD10, SEMA6A, FOXA1, GFRA3, UCN3, FBRSL1, REG4, SNRNP200, C1orf116, SMAD7, WNK2, DGKQ, JADE2, B3GNT7, MYO15B, ACTN4, CYP4F12, GUCD1, DNASE1, CYP27A1, PLXNA2, C1orf226, KLC4, SPATA31E1,
CRAT, CAPN15, DOT1L, GPRIN2, URAD, SPNS2, ARHGEF10L, FEV, MARCHF8, DUSP16, CHRM4, ERBB3, CDH1, POM121, MYO1A, SLC16A5, NDRG1, MLXIPL, MAST3, CRYL1, SLC28A1, ATXN2L, GATA4, H1-10, CES2,
ENPP7, PHRF1, FBXO2, MOV10, ZNF511-PRAP1, ESPNP, PXN, AGRN, MST1P2, IRF2BP2, ATRN, ABCC6, HNRNPUL2-BSCL2, PRAP1, PRODH, SACK1E, KHK, SMIM24, LGALS2, PRKCD, ANKH, LPAR5, PDXK, KLF13, CASK,
HEBP1, KIF1C, PLA2G12B, CEBPG, HEPH, RAPGEFL1, MGAT3, ABCA4, ADCY6, FCGRT, PRKCZ, AMDHD2, SLCO2B1, LGALS4, FOXL1, NKX2-3, TMPRSS2, KIAA1191, TMEM253, CASR, RNF123, ZER1, ARID1A, PRSS8, MYOM3,
GRAMD1B, HDGF, CAPN5, THRA, ARHGEF16, DAB1, SLC5A9, AC098828.3, ATP9A, RPS6KA1, SCT, SMPD3, SFRP5, SLC36A1, EFNB1, MAPKBP1, BTBD17, SOWAHA, CARMIL3, MST1L, ILRUN, ATOH1, CYTH3, PGM1, INSM1
